ZNF404 (zinc finger protein 404)
Homo sapiens, ChEA3 tissue library, skin

Content: genes co-expressed with the factor in samples of this tissue

Co-expressed genes (300):
TOMM22P3, RP11-32B5.5, PAICSP3, EIF4A1P3, YY1P2, GRAMD4P8, DPPA2P1, MED14P1, AC097721.1, AC007279.2, AC002984.2, FTCDNL1, RP4-593M8.1, NDUFAF4P3, PEX12P1, AC006195.2, MYL7, ATP5F1AP1, FTH1P4, RP11-146F11.2, RP11-96J19.1, RPS12P18, WFDC13, RP11-552E4.2, RP11-552J9.12,
RP11-777J24.1, RP11-94P14.1, SRSF6, ARID5B, COX15, TMEM263, DUSP11, C6orf62, RP11-31K23.1, CTD-2611O12.6, SLC25A6P4, HSPE1P5, SAR1A, RP1-232L24.4, RPL10P3, SEC22B, EEF1A1P8, ZRSR2P1, CH17-262O2.1, RP11-727A23.1, CDX1, AC019084.7, EEF1A1P38, BANF1P3, RP11-64K7.1,
PSMC1P9, RPS16P9, SVBP, MTND1P32, DNAJC28, EEF1A1P28, FAM114A1, PSMA5, RPL34P6, RP11-229M1.2, HSPE1P25, RP11-49K24.6, RP11-288E14.2, MARCKS, STMP1, LBX2, RP11-439L8.2, SYNJ2BP, FAM171B, RPL21P7, ARF4, RPL3P5, RP11-553P9.1, UBE2CP1, PTEN,
AC037459.4, SLC25A5P1, RPS3AP49, IFITM2, NPM1P34, CAPZA1, SPCS2P4, FKBP1C, CHURC1-FNTB, EEF1A1P22, RPL34P31, ACOXL, RP11-208P4.1, PPIAL4F, NUDT5, TSPYL1, LILRA2, AP4M1, LSM12, RPL5P6, ANXA2P1, NDUFV2P1, CTD-2063L20.1, CNP, GTF2A2,
TMEM14B, SKP1, EEF1A1P14, PSMA1, CLEC4C, GAPDHP72, BTF3P12, RPL23AP97, ACTG1P19, RBMS3, RP11-134K1.2, BEX3, TMEM67, RP11-111F16.2, AC018738.2, ACTG1P11, ACTG1P2, DPYSL2, TLK1, FTLP3, RP3-486D24.1, C1orf198, TMSB4XP4, SEC31A, RP11-248J23.5,
SRP14, SPDYE18, RPS3AP5, ZNF610, TTC39C, AMZ2P1, EEF1A1P26, PIGBOS1, EIF4EP2, RPSAP54, RP3-334F4.2, PSG10P, AK6, EEF1GP1, NPM1P39, PDILT, RP11-9D8.1, RAP2B, NPM1P42, BSND, RPL21P127, RP11-480I12.9, RPL3P3, SRPRB, RP11-169K16.8,
RAB33B, BICC1, ZDHHC8BP, LYL1, RWDD2B, C2orf68, RP11-302I18.1, MIER1, IFT52, NPM1P38, RPL15P1, SYPL1, SLC30A7, RPL23AP53, RP11-247I13.3, RP11-665C16.9, CAMK2D, NDUFB6, RPL7P50, RP11-78H18.2, RPSAP53, RP11-278L15.6, PDXDC2P, RPS4Y2, RP11-111K18.1,
RP11-85G20.2, SMU1, CHCHD2P7, NPM1P33, AC017083.2, TWSG1, RP11-435P24.2, ANXA2P2, RP11-505K9.4, TMEM35B, RP11-254B13.4, RP11-494K3.2, SCFD1, RP11-57G10.1, ANXA2P3, RPL7P8, RPS23P2, RP11-163G10.2, TOX, RP11-159H3.1, SMIM20, RPL5P8, EEF1A1P2, RP11-64C12.9, FTL,
SPATS2L, RP11-85G20.1, GLRXP3, RPL7P33, SUMO1P3, PSME2P2, COPS4, CTC-487M23.8, RP11-468E2.4, MORF4L1, AC090453.1, GAPDHP39, EEF1A1P33, MAPK1IP1L, HSP90AA6P, CTTN, SIGLEC8, NPM1P5, RP11-366M4.1, FTLP2, RP11-114H7.1, UBL7, RPL3P7, AOX2P, CTB-162E12.1,
MAST3, RPL7P47, RP11-267J23.1, MYL12B, RPL7L1P1, HVCN1, EEF1A1P19, RP11-5O23.1, PPP1CB, EEF1A1P34, CYP3A43, SCN11A, EEF1A1P29, OR2A7, SH3BGRL3, ARB2A, RP11-750I4.2, WASHC3, COLGALT1, RP11-12M9.4, EEF1A1P9, TVP23B, RP5-1057J7.1, IK, ARL3,
CTD-2158P22.1, BOLL, AXL, B3GNT6, FRG1, RPL34P18, AC004381.6, GAPDHP1, RPL5P1, PAFAH1B2, TXLNA, RPL7P6, FAP, EEF1A1P30, RPL3P9, OAT, YIPF5, RPL21P11, HTR3E, RPS18P13, GAPDHP69, RP11-175P19.2, GAPDHP58, OTUD6A, SEPTIN7,
LIN7A, URGCP-MRPS24, GPX8, ETFRF1, ALG8, RP11-889L3.1, RBM48P1, OBSCN-AS1, CHP1, HNRNPFP1, VAMP5, BNIP3L, RP11-153I24.5, DNAJC17, ZNF660, PSMB6, RP11-568K15.1, PABPC1P11, RP11-168A11.4, RP11-415K20.1, NPM1P47, DTWD1, GCSHP1, CNIH1, ATP5F1CP1
